XAGE family (XAGE)
Homo sapiens, HGNC gene groups

Identifier: HGNC group 1844

Members (5):
- XAGE1A (X antigen family member 1A)
- XAGE1B (X antigen family member 1B)
- XAGE2 (X antigen family member 2)
- XAGE3 (X antigen family member 3)
- XAGE5 (X antigen family member 5)
